Organism: Candida tropicalis MYA-3404
Source: Gene Ontology annotations
Aspect: biological process
Evidence codes: IEA electronic annotation

Genes annotated directly (2):
- CTRG_02229 (uncharacterized protein): acts upstream of or within, IEA
- CTRG_01741 (NRAMP family metal ion transporter): acts upstream of or within, IEA

GO term: detection of symbiotic fungus
The series of events in which a stimulus from a symbiotic fungus, a fungus living in close physical association with another organism, is received and converted into a molecular signal.
Identifier: GO:0009603
Synonyms: detection of symbiotic fungi
Parent terms: is a detection of symbiont; is a response to symbiotic fungus; is a detection of fungus
